Organism: Homo sapiens
Source: miEAA, miRTarBase mature

microRNAs (52):
hsa-miR-1827, hsa-miR-3202, hsa-miR-1294, hsa-let-7c-5p, hsa-miR-223-3p, hsa-miR-6516-5p, hsa-miR-650, hsa-miR-3175, hsa-miR-6840-3p, hsa-miR-665, hsa-miR-6077, hsa-miR-9500, hsa-miR-619-3p, hsa-miR-3612, hsa-miR-873-5p, hsa-miR-6873-5p, hsa-miR-101-3p, hsa-miR-4725-3p, hsa-miR-6777-5p, hsa-miR-483-5p, hsa-miR-425-5p, hsa-miR-6808-5p, hsa-miR-8066, hsa-miR-490-3p, hsa-miR-455-3p,
hsa-miR-485-5p, hsa-miR-2467-5p, hsa-miR-6876-5p, hsa-miR-1910-3p, hsa-miR-940, hsa-miR-7-5p, hsa-miR-6884-5p, hsa-miR-4719, hsa-miR-4476, hsa-miR-6780b-5p, hsa-miR-6878-5p, hsa-miR-6807-5p, hsa-miR-3975, hsa-miR-3179, hsa-miR-6511a-5p, hsa-miR-3188, hsa-let-7b-5p, hsa-miR-4327, hsa-miR-4316, hsa-miR-744-5p, hsa-miR-6893-5p, hsa-miR-6889-5p, hsa-miR-6783-5p, hsa-miR-3185, hsa-miR-6499-3p,
hsa-miR-4271, hsa-miR-4695-5p

microRNA set: SMARCD1
